# abnormal vibrissae reflex

Organism: Mus musculus
Source: Mouse Genome Informatics, Mammalian Phenotype annotations of single-gene genotypes

animals do not change position in response to stimulation of the whiskers

Genes whose perturbation gives this phenotype (2):
- Ntrk1 (neurotrophic tyrosine kinase, receptor, type 1): Ntrk1<tm1Bbd>/Ntrk1<tm1Bbd> PMID:8145823
- Ntrk2 (neurotrophic tyrosine kinase, receptor, type 2): Ntrk2<tm1Bbd>/Ntrk2<tm1Bbd> PMID:8402890

Identifier: MP:0001490
Synonyms: abnormal vibrissa reflex; failure to orient in response to vibrissae stimulation
Parent terms: is a abnormal reflex
